Organism: Homo sapiens
Source: miEAA, NPInter mature

microRNAs (48):
- hsa-miR-1269a
- hsa-miR-449a
- hsa-miR-3194-5p
- hsa-miR-34a-3p
- hsa-miR-142-3p
- hsa-miR-3138
- hsa-miR-199b-5p
- hsa-miR-34c-5p
- hsa-miR-5590-3p
- hsa-miR-711
- hsa-miR-4644
- hsa-miR-590-3p
- hsa-miR-218-2-3p
- hsa-miR-449b-3p
- hsa-miR-301a-3p
- hsa-miR-200b-5p
- hsa-miR-1298-5p
- hsa-miR-3187-3p
- hsa-miR-487a-3p
- hsa-miR-526b-3p
- hsa-miR-186-3p
- hsa-miR-93-3p
- hsa-miR-4282
- hsa-miR-519d-3p
- hsa-miR-3149
- hsa-miR-20b-3p
- hsa-miR-498-5p
- hsa-miR-181b-3p
- hsa-miR-616-3p
- hsa-miR-200c-3p
- hsa-miR-379-3p
- hsa-miR-494-3p
- hsa-miR-3666
- hsa-miR-551b-3p
- hsa-miR-506-3p
- hsa-miR-409-5p
- hsa-miR-543
- hsa-miR-154-3p
- hsa-miR-24-1-5p
- hsa-miR-24-2-5p
- hsa-miR-429
- hsa-miR-106b-3p
- hsa-miR-217-5p
- hsa-miR-615-3p
- hsa-miR-3120-3p
- hsa-miR-922
- hsa-miR-106a-3p
- hsa-miR-3065-3p

microRNA set: DNAJC10
